Gene list: Frequency of feeling guilt or remorse after drinking alcohol in last year 20409
Species: Homo sapiens
Database: Enrichr library UK Biobank GWAS v1
Set type: genes mapped to variants associated with a trait
Resource: https://www.ukbiobank.ac.uk/tag/gwas/

Genes (11):
- ADH1B (alcohol dehydrogenase 1B (class I), beta polypeptide)
- COBL (cordon-bleu WH2 repeat protein)
- DMD (dystrophin)
- GABRB1 (gamma-aminobutyric acid type A receptor subunit beta1)
- HHIPL2 (HHIP like 2)
- IARS1 (isoleucyl-tRNA synthetase 1)
- MYH10 (myosin heavy chain 10)
- PDE4C (phosphodiesterase 4C)
- PLXNA4 (plexin A4)
- SLC44A1 (solute carrier family 44 member 1)
- SPOCK2 (SPARC (osteonectin), cwcv and kazal like domains proteoglycan 2)
